Relations of Homo sapiens DOCK9 in MSigDB transcription factor motif sets, through Pathway Commons

DOCK9 has its expression controlled by CEBPA; E4F1; FOXA1; FOXO4; IRF1; LMO2; MYOG; REPIN1; SMAD3; TFCP2; TP53; UBP1; ZEB1.